phosphatidylinositol binding
Schizosaccharomyces pombe, Gene Ontology annotations

Binding to an inositol-containing glycerophospholipid, i.e. phosphatidylinositol (PtdIns) and its phosphorylated derivatives.

Identifier: GO:0035091
Synonyms: phosphoinositide binding
Parent terms: is a anion binding
Aspect: molecular function
Evidence codes: EXP inferred from experiment; IBA biological aspect of ancestor; IEA electronic annotation; ISM sequence model; ISO sequence orthology; TAS traceable author statement

Genes annotated directly (8):
- SPOM_SPCC663.15C (uncharacterized protein): enables, IBA
- scs2 (VAP family protein): enables, EXP PMID:39110593; IEA
- scs22 (VAMP/synaptobrevin-associated protein family protein): enables, EXP PMID:39110593; IEA
- hob2 (protein hob2): enables, TAS PMID:34415038
- pib2 (zf-FYVE type zinc finger protein and glutamine sensor Pib2): enables, ISM
- lsb4 (actin cortical patch component Lsb4): enables, IBA
- pdr16 (sec14 family protein): enables, EXP PMID:39110593
- lvs1 (beige protein 1): enables, ISM

Genes annotated directly: enables, IEA (15):
atg20, atg24, atg2402, gga21, gga22, hse1, lsb5, mvp1, pld1, scd2, snx3, snx41, sst4, vps17, vsl1

Genes annotated directly: enables, ISO (4):
atg1803, slm1, atg1801, atg1802

Genes annotated directly: enables, IEA; IBA (4):
snx12, SPOM_SPCC1450.12, mug122, vps5
